Organism: Homo sapiens
Source: miEAA, NPInter mature

microRNAs (41):
- hsa-miR-1202
- hsa-miR-1208
- hsa-miR-1253
- hsa-miR-1276
- hsa-miR-1303
- hsa-miR-1322
- hsa-miR-146a-3p
- hsa-miR-146b-3p
- hsa-miR-185-3p
- hsa-miR-203a-3p
- hsa-miR-2053
- hsa-miR-208a-3p
- hsa-miR-2861
- hsa-miR-3116
- hsa-miR-3151-5p
- hsa-miR-3173-3p
- hsa-miR-3181
- hsa-miR-374a-3p
- hsa-miR-410-3p
- hsa-miR-424-3p
- hsa-miR-4286
- hsa-miR-4306
- hsa-miR-4320
- hsa-miR-448
- hsa-miR-452-3p
- hsa-miR-505-3p
- hsa-miR-510-5p
- hsa-miR-519c-3p
- hsa-miR-548a-3p
- hsa-miR-548e-3p
- hsa-miR-548f-3p
- hsa-miR-548g-3p
- hsa-miR-548t-5p
- hsa-miR-562
- hsa-miR-592
- hsa-miR-641
- hsa-miR-665
- hsa-miR-744-3p
- hsa-miR-767-3p
- hsa-miR-769-3p
- hsa-miR-98-5p

microRNA set: UBQLN4
